Organism: Mus musculus
Source: miEAA, miRTarBase mature

microRNAs (3):
mmu-miR-875-3p mmu-miR-203-3p mmu-miR-129-5p

microRNA set: Ptchd4
